# ovarian follicle cell stalk formation (GO:0030713)

Organism: Drosophila melanogaster
Source: FlyEnrichr library GO Biological Process GeneRIF
Set type: genes linked to the term through PubMed papers that mention both

Genes (9):
- cas (castor)
- da (daughterless)
- Delta (delta)
- emc (extra macrochaetae)
- eya (eyes absent)
- l(2)gl (lethal (2) giant larvae)
- N (Notch)
- Pak (p21-activated kinase)
- stl (stall)
